NURSA Protein-Protein Interactions
Organism: Homo sapiens
Source: Harmonizome
Protein-protein interactions inferred from membership in complexes

## EIF3I
eukaryotic translation initiation factor 3, subunit I.  (NCBI Entrez Gene Database, 8668)
Genes: EIF3B

## GTF2H1
general transcription factor IIH, polypeptide 1, 62kDa.  (NCBI Entrez Gene Database, 2965)
Genes: GTF2H4

## ACTR5
ARP5 actin-related protein 5 homolog (yeast).  (NCBI Entrez Gene Database, 79913)
Genes: INO80E, NFRKB, ELF1, INO80

## RAB5B
RAB5B, member RAS oncogene family.  (NCBI Entrez Gene Database, 5869)
Genes: RAB5C

## FAM160B1
family with sequence similarity 160, member B1.  (NCBI Entrez Gene Database, 57700)
Genes: HOOK2

## C17ORF75
chromosome 17 open reading frame 75.  (NCBI Entrez Gene Database, 64149)
Genes: FAM91A1

## SAAL1
serum amyloid A-like 1.  (NCBI Entrez Gene Database, 113174)
Genes: SNW1, AASDH, PTPN1, SPAG9, H2BC3, TMEM200A

## FAM207A
family with sequence similarity 207, member A.  (NCBI Entrez Gene Database, 85395)
Genes: DDX42, ORC6

## HPS6
Hermansky-Pudlak syndrome 6. This intronless gene encodes a protein that may play a role in organelle biogenesis associated with melanosomes, platelet dense granules, and lysosomes. This protein interacts with Hermansky-Pudlak syndrome 5 protein. Mutations in this gene are associated with Hermansky-Pudlak syndrome type 6. [provided by RefSeq, Jul 2008] (NCBI Entrez Gene Database, 79803)
Genes: STK3, ZBTB33

## FLAD1
flavin adenine dinucleotide synthetase 1. This gene encodes the enzyme that catalyzes adenylation of flavin mononucleotide (FMN) to form flavin adenine dinucleotide (FAD) coenzyme. Alternatively spliced transcript variants encoding distinct isoforms have been observed. [provided by RefSeq, Jul 2008] (NCBI Entrez Gene Database, 80308)
Genes: ACTB, ARHGEF12, NAGK, AKAP13, PIGA, TAOK1

## INTS1
integrator complex subunit 1. INTS1 is a subunit of the Integrator complex, which associates with the C-terminal domain of RNA polymerase II large subunit (POLR2A; MIM 180660) and mediates 3-prime end processing of small nuclear RNAs U1 (RNU1; MIM 180680) and U2 (RNU2; MIM 180690) (Baillat et al., 2005 [PubMed 16239144]).[supplied by OMIM, Mar 2008] (NCBI Entrez Gene Database, 26173)
Genes: INTS7, INTS5, INTS6

## OSBPL11
oxysterol binding protein-like 11. This gene encodes a member of the oxysterol-binding protein (OSBP) family, a group of intracellular lipid receptors. Like most members, the encoded protein contains an N-terminal pleckstrin homology domain and a highly conserved C-terminal OSBP-like sterol-binding domain. [provided by RefSeq, Jul 2008] (NCBI Entrez Gene Database, 114885)
Genes: OSBPL9, OSBPL10

## SNRPF
small nuclear ribonucleoprotein polypeptide F.  (NCBI Entrez Gene Database, 6636)
Genes: NOP10

## ELMSAN1
ELM2 and Myb/SANT-like domain containing 1.  (NCBI Entrez Gene Database, 91748)
Genes: DNTTIP1

## FIZ1
FLT3-interacting zinc finger 1. This gene encodes zinc finger protein, which interacts with a receptor tyrosine kinase involved in the regulation of hematopoietic and lymphoid cells. This gene product also interacts with a transcription factor that regulates the expression of rod-specific genes in retina. [provided by RefSeq, Jul 2008] (NCBI Entrez Gene Database, 84922)
Genes: ITPKB, ISX, NCBP1, NCBP2

## ANP32B
acidic (leucine-rich) nuclear phosphoprotein 32 family, member B.  (NCBI Entrez Gene Database, 10541)
Genes: ANP32A, ANP32CP

## PGAM1
phosphoglycerate mutase 1 (brain). Phosphoglyceric acid mutase (EC 2.7.5.3) is widely distributed in mammalian tissues where it catalyzes the reversible reaction of 3-phosphoglycerate (3-PGA) to 2-phosphoglycerate (2-PGA) in the glycolytic pathway (summary by Chen et al., 1974 [PubMed 4811757]).[supplied by OMIM, Nov 2010] (NCBI Entrez Gene Database, 5223)
Genes: FTH1, PEBP1

## IPO9
importin 9.  (NCBI Entrez Gene Database, 55705)
Genes: TRIM39

## WDR44
WD repeat domain 44. This gene encodes a protein that interacts with the small GTPase rab11. A similar protein in rat binds the GTP-containing active form of rab11. This protein may play a role in endosome recycling. Alternate splicing results in multiple transcript variants.[provided by RefSeq, May 2010] (NCBI Entrez Gene Database, 54521)
Genes: GPSM1

## FRMPD3
FERM and PDZ domain containing 3.  (NCBI Entrez Gene Database, 84443)
Genes: PIK3CA

## CNOT10
CCR4-NOT transcription complex, subunit 10.  (NCBI Entrez Gene Database, 25904)
Genes: CNOT3, CNOT9, CNOT7

## NSUN4
NOP2/Sun domain family, member 4.  (NCBI Entrez Gene Database, 387338)
Genes: SERPINA12, CCDC25, ASAP2

## LRRFIP1
leucine rich repeat (in FLII) interacting protein 1.  (NCBI Entrez Gene Database, 9208)
Genes: FLII

## ZBTB11
zinc finger and BTB domain containing 11.  (NCBI Entrez Gene Database, 27107)
Genes: H2AC14, CFAP61, PICK1, SERPINA10, NFYA, BRCC3

## NAGK
N-acetylglucosamine kinase. This gene encodes a member of the N-acetylhexosamine kinase family. The encoded protein catalyzes the conversion of N-acetyl-D-glucosamine to N-acetyl-D-glucosamine 6-phosphate, and is the major mammalian enzyme which recovers amino sugars. [provided by RefSeq, Nov 2011] (NCBI Entrez Gene Database, 55577)
Genes: ACTB, ARHGEF12, AKAP13, PIGA, TAOK1, FLAD1

## PRPF19
pre-mRNA processing factor 19. PSO4 is the human homolog of yeast Pso4, a gene essential for cell survival and DNA repair (Beck et al., 2008 [PubMed 18263876]).[supplied by OMIM, Sep 2008] (NCBI Entrez Gene Database, 27339)
Genes: BCAS2

## LRIG1
leucine-rich repeats and immunoglobulin-like domains 1.  (NCBI Entrez Gene Database, 26018)
Genes: TRIM39

## BPHL
biphenyl hydrolase-like (serine hydrolase). This gene encodes a member of the serine protease family of hydrolytic enzymes which contain a serine in their active site. The encoded protein may play a role in activation of the antiviral prodrug valacyclovir. Alternatively spliced transcript variants have been described.[provided by RefSeq, Jan 2009] (NCBI Entrez Gene Database, 670)
Genes: CPD, CRTC1, IPO11

## MKL2
MKL/myocardin-like 2.  (NCBI Entrez Gene Database, 57496)
Genes: MRTFA, CDSN, RAB7A

## ZNF609
zinc finger protein 609.  (NCBI Entrez Gene Database, 23060)
Genes: CAD, NF1, FADD

